# signal release

Organism: Rattus norvegicus
Source: Gene Ontology annotations
Aspect: biological process
Evidence codes: IEA electronic annotation; ISO sequence orthology

The process in which a signal is secreted or discharged into the extracellular medium from a cellular source.

Genes annotated directly (3):
- Adam17 (ADAM metallopeptidase domain 17): involved in, ISO
- Adam8 (ADAM metallopeptidase domain 8): involved in, IEA; ISO
- Abca1 (ATP binding cassette subfamily A member 1): involved in, IEA; ISO

Further genes annotated to more specific terms (208):
Abcb1a, Abcb1b, Abcc4, Acvr2b, Adcyap1, Adora3, Agt, Agtr1a, Anxa1, Ap3m2, Apba1, Apba2, Aqp1, Best1, Brsk1, Btk, Cacna1a, Cacna1b, Cacna1c, Cacna1f, Cadps, Cadps2, Cartpt, Ccdc186, Cckar,
Cd300a, Cdk16, Cga, Cltb, Cltrn, Comt, Cpe, Cplx1, Cplx2, Cplx3, Cplx4, Crh, Cyb5r4, Dgat1, Dgki, Doc2a, Doc2b, Doc2g, Dvl1, Ecrg4, Edn1, Edn3, Ednrb, Efr3a, Erc1,
Erc2, Exoc3l1, Fam3a, Fam3b, Fcer1a, Fcer1g, Fcgr2a, Ffar1, Ffar4, Fkbp1b, Foxd1, Fshb, Fshr, Fzd4, Gata3, Ghrh, Ghsr, Glp1r, Gnat1, Gpr119, Hmga1, Hnf1a, Hnf1b, Htt, Il1rn,
Il6, Ildr2, Inhba, Jagn1, Kcnj8, Kcnq1, Lep, Lin7a, Lin7b, Lin7c, LOC134481532, Ltbp4, Lyn, Mafa, Mc4r, Myo5a, Napa, Neurod1, Nf1, Niban2, Nisch, Nos1ap, Nos2, Npff, Nr4a1,
Nrxn1, Nrxn2, Nrxn3, Otof, P2rx1, P2rx7, Pak1, Park7, Pclo, Pcsk5, Pdx1, Pnoc, Pomc, Porcn, Ppfia3, Ppt1, Prkaca, Prrt2, Ptgs2, Ptprn, Ptprn2, Rab11b, Rab11fip2, Rab11fip5, Rab15,
Rab1a, Rab3a, Rab44, Raf1, Rapgef4, Rbm4, Reln, Rims1, Rims2, Rims3, Rims4, Rph3a, Rph3al, Selenom, Selenot, Slc16a10, Slc16a2, Slc18a2, Slc30a8, Slc44a4, Slc6a9, Smad2, Smpd3, Snap23, Snap25,
Snap29, Snap47, Snap91, Snapin, Snca, Snord33, Snord34, Snord35a, Snx19, Sptbn2, Stx11, Stx1a, Stx1b, Stx2, Stx7, Stxbp1, Stxbp2, Stxbp3, Sucnr1, Sv2a, Syk, Syn1, Syn2, Syn3, Synj1,
Syt1, Syt10, Syt11, Syt12, Syt13, Syt2, Syt3, Syt4, Syt5, Syt7, Syt8, Syt9, Tacr2, Tbx3, Tmf1, Tor2a, Trim9, Trpv4, Trpv6, Ube2q1, Unc13a, Unc13b, Unc13c, Vamp1, Vamp2,
Vamp7, Vgf, Vip, Wls, Wnk4, Wnt7a, Xbp1, Ywhaz

Identifier: GO:0023061
Synonyms: signal secretion
Parent terms: is a secretion by cell; part of cell-cell signaling
Child terms with annotated genes: serotonin secretion (9); renin secretion into blood stream (5); dopamine secretion (3); prostaglandin secretion (4); hormone secretion (107); norepinephrine secretion (2); Wnt protein secretion (2); acetylcholine secretion (1); signal release from synapse (96)
